# negative regulation of cellular response to caffeine

Organism: Arabidopsis thaliana
Source: Gene Ontology annotations
Aspect: biological process
Evidence codes: IMP mutant phenotype

Any process that stops, prevents or reduces the frequency, rate or extent of cellular response to caffeine.

Genes annotated directly (2):
- MYB3R-4 (myb domain protein 3r-4): involved in, IMP PMID:21862669
- PC-MYB1 (Homeodomain-like protein): involved in, IMP PMID:21862669

Identifier: GO:1901181
Synonyms: down regulation of cellular response to caffeine; down-regulation of cellular response to caffeine; downregulation of cellular response to caffeine
Parent terms: is a negative regulation of cellular process; is a negative regulation of response to stimulus
Regulates: negatively regulates cellular response to caffeine
